L-glutamine transmembrane transporter activity
Candida albicans SC5314, Gene Ontology annotations

Enables the transfer of L-glutamine from one side of a membrane to the other. L-glutamine is 2-amino-4-carbamoylbutanoic acid.

Identifier: GO:0015186
Parent terms: is a neutral L-amino acid transmembrane transporter activity; is a L-amino acid transmembrane transporter activity
Aspect: molecular function
Evidence codes: IBA biological aspect of ancestor

Genes annotated directly (2):
- CAALFM_C700230WA (uncharacterized protein): enables, IBA
- AVT1 (Avt1p): enables, IBA
